Set: Hemolytic Uremic Syndrome
Species: Homo sapiens
Database: Enrichr library GeDiPNet 2023
Set type: genes associated with a disease
Resource: http://gedipnet.bicnirrh.res.in/

Genes (25):
ADAMTS13 ALB BAAT C17orf67 C3 CD46 CFB CFH CFHR1 CFHR3 CFHR4 CFHR5 CFI DGKE EPO IL1A IL1B IL6 MMACHC NQO1 PRDX1 THBD TNF TRIM25 VTN
